# PD000604

Organism: Homo sapiens
Source: Probes & Drugs

Targets (24):
- POLH (DNA polymerase eta): biochemical pActivity 4.52
- HPGD (15-hydroxyprostaglandin dehydrogenase): biochemical pActivity 5.15
- TNKS2 (tankyrase 2): biochemical pActivity 6.76
- DHOD: biochemical pActivity 5.02
- ALOX15 (arachidonate 15-lipoxygenase): biochemical pActivity 5.8
- ALDH1A1 (aldehyde dehydrogenase 1 family member A1): biochemical pActivity 4.6
- HSD17B10 (hydroxysteroid 17-beta dehydrogenase 10): biochemical pActivity 5.3
- FBXO3 (F-box protein 3): biochemical pActivity 4.8
- ST3GAL3 (ST3 beta-galactoside alpha-2,3-sialyltransferase 3): biochemical pActivity 5.85
- OLR1 (oxidized low density lipoprotein receptor 1): biochemical pActivity 4.07
- CYP3A4 (cytochrome P450 family 3 subfamily A member 4): biochemical pActivity 4.8
- MAPK1 (mitogen-activated protein kinase 1): biochemical pActivity 5.1
- ST6GAL1 (ST6 beta-galactoside alpha-2,6-sialyltransferase 1): biochemical pActivity 5.15
- IP6K2 (inositol hexakisphosphate kinase 2): biochemical pActivity 4.94
- PARP1 (poly(ADP-ribose) polymerase 1): biochemical pActivity 5.9
- LAP3 (leucine aminopeptidase 3): biochemical pActivity 4.46
- RORC (RAR related orphan receptor C): biochemical pActivity 5.5
- TNKS (tankyrase): biochemical pActivity 6.65
- MAPT (microtubule associated protein tau): biochemical pActivity 4.55
- SMN1 (survival of motor neuron 1, telomeric): biochemical pActivity 4.85
- FTO (FTO alpha-ketoglutarate dependent dioxygenase): biochemical pActivity 5.24
- KDM4E (lysine demethylase 4E): biochemical pActivity 5.05
- ALOX5 (arachidonate 5-lipoxygenase): biochemical pActivity 5.77
- DHODH (dihydroorotate dehydrogenase (quinone)): biochemical pActivity 4.91
